Sloping forehead
Homo sapiens, DisGeNET, all sources

UMLS: C1857679
Class: Finding

Score 0.1 to 0.3 (149):
ASNS ATP5F1D ATR ATRX BRCA1 BRCA2 BUB1 BUB1B RUNX2 CDK6 CENPE COL2A1 CPT2 CTSD DDX11 DYNC1I2 PHC1 EIF2S3 ERCC4 ERCC6 FANCA FANCC FANCD2 FANCE FANCB
FANCF FANCG GLI3 GNAO1 KCNA1 KIF11 LIG4 MGP NBN NEUROD2 PAH PCNT RELN QARS1 RAD51 RAD51C SC5D SCN2A STIL CDKL5 STXBP1 TAF13 VARS1 XRCC2 XRCC4
RBM10 LTBP4 CASK PIGQ BUB3 COPB2 TRIP13 CEP135 CEP57 NCAPD2 KIF14 ABCC9 KATNB1 EMG1 MAD2L2 STAMBP PLK4 STAG2 CIT PNKP CEP152 CNOT1 PHF8 ANKLE2 NCAPD3
RPGRIP1L NCAPH KAT6B COG4 RTTN PARS2 SETBP1 KIFBP PHGDH VPS33B B9D1 TUBGCP4 GPKOW UBE2T PYCR2 PSAT1 WDPCP RLIM PIGP TMEM216 SUFU DYM NDE1 NSUN2 MKS1
FANCL RFWD3 CEP55 FANCI TRAPPC14 ACER3 OSGEP CCDC88A CDK5RAP2 CPAP KNL1 RPGRIP1 NUP107 CC2D2A FANCM PRUNE1 SLC25A19 VIPAS39 ZNF335 TMEM231 MCPH1 PALB2 SLC25A22 NHEJ1 CSPP1
TCTN2 CEP290 TTI2 CEP63 COASY TSEN2 B9D2 TRIM8 BRIP1 TMEM107 SLX4 MFSD2A WDR73 TUBGCP6 TMEM67 SIK1 SASS6 ARX ASPM TSEN54 WDR62 KIF7 RNU4ATAC OCLN
